Transcription factor: Dmel\CG12236 (uncharacterized protein)
Species: Drosophila melanogaster
Database: TFLink, small- and large-scale evidence

Targets (26):
CG12194, CG1275, CG13921, CG13921-RC, CG8079, CHMP2B, CIA30, cpo, Dref, eEF1gamma, Elp5, Fkbp14, InR, jp, mRpL41, Nup37, ph-p, Rho1, RluA-1, RpL13, RpL24, RpS10b, RpS27, tank, Tcs5,
yps
